Organism: Homo sapiens
Source: Enrichr library GWAS Catalog 2025
Set type: genes mapped to variants associated with a trait
Resource: https://www.ebi.ac.uk/gwas

Genes (9):
- MANF (mesencephalic astrocyte derived neurotrophic factor)
- LSMEM2 (leucine rich single-pass membrane protein 2)
- MAPKAPK3 (MAPK activated protein kinase 3)
- CYB561D2 (cytochrome b561 family member D2)
- RBM6 (RNA binding motif protein 6)
- CACNA2D2 (calcium voltage-gated channel auxiliary subunit alpha2delta 2)
- HEMK1 (HemK methyltransferase 1, mitochondrial release factors N(5)-glutamine)
- HYAL1 (hyaluronidase 1)
- DOCK3 (dedicator of cytokinesis 3)

Gene list: DEPRESSIVE SYMPTOM (APPETITE CHANGES) (BINARY TRAIT)
